Organism: Caenorhabditis elegans
Source: WormEnrichr library Coexpression Predicted GO Cellular Component 2018
Set type: genes predicted for the term from their co-expression with genes already linked to it

Genes (189):
aagr-1, aagr-2, acdh-10, acdh-2, acdh-7, aco-1, acox-1.1, acox-1.4, acox-1.6, acox-3, adah-1, alh-13, aman-3, argn-1, asm-2, asns-2, asp-4, B0228.7, B0252.1, B0395.3, bar-1, bcat-1, best-14, best-18, best-5,
bgal-2, C15B12.1, C15B12.8, C17C3.1, C18B2.4, C18H7.11, C26B9.5, C26C6.9, C29F3.7, C31H2.4, C34H4.1, C45E5.1, cpr-3, cpt-2, cpt-5, cpz-1, cpz-2, csq-1, ctl-1, ctl-2, ctsa-2, cytb-5.1, D2021.4, D2030.2, daf-22,
dao-3, dcar-1, dgat-2, dhod-1, dhp-1, dhs-28, dhs-3, dhs-4, dif-1, dnj-7, dve-1, ech-8, egl-44, elt-7, eppl-1, ets-4, ets-9, exc-15, F09G2.1, F11F1.1, F15E6.6, F25E2.3, F35E12.10, F35F10.1, F53C11.1,
F54D5.7, F54E2.1, F56F10.1, F58A6.1, F59F5.3, fard-1, fat-6, fbp-1, fshr-1, fut-1, gad-3, gas-1, gbh-2, gcst-1, ges-1, glc-1, glo-1, gpd-2, gpd-3, gst-42, gstk-1, gta-1, H20E11.1, hacl-1, haf-4,
haf-9, hizr-1, hmit-1.3, hpd-1, hpo-6, hrg-1, icl-1, itr-1, K02D10.1, kgb-1, kgb-2, kin-16, klf-1, klp-4, kmo-1, lec-5, lec-8, let-23, lonp-2, lpin-1, maa-1, mak-1, maoc-1, mdh-1, mdt-15,
mecr-2, ncr-1, nhr-22, nhr-69, nhr-8, nhr-80, nipi-3, nlt-1, nuaf-3, oaz-1, pacs-1, paf-2, pck-2, pcp-2, pgm-2, pgp-9, pgph-3, pmt-1, ppt-1, pqm-1, pqn-24, prx-1, prx-13, prx-5, prx-6,
pry-1, psa-3, pyc-1, pyp-1, R07E3.1, R09F10.1, R11F4.1, sgk-1, sma-10, sma-6, smd-1, smp-2, snx-17, sulp-2, sulp-4, sulp-8, T19D12.4, T20B3.1, tmem-135, trak-1, tre-3, tsp-1, tsp-2, twk-25, vem-1,
ver-3, vha-6, vhp-1, Y105C5A.24, Y12A6A.1, Y32F6B.1, Y38F2AR.12, Y51A2D.13, Y51B9A.9, Y53F4B.39, Y70G10A.3, Y87G2A.2, ZC190.4, ZK1290.5

Set: peroxisomal membrane (GO:0005778)
